Set: Waist Circumference
Species: Homo sapiens
Database: Harmonizome dataset DisGeNET Gene-Phenotype Associations
Description: The measurement around the body at the level of the ABDOMEN and just above the hip bone. The measurement is usually taken immediately after exhalation. (Experimental Factor Ontology, EFO_0004342)
Link: https://www.disgenet.org/browser/0/1/0/C0455829
Set type: phenotype
Association: gene-phenotype associations curated from genetic association studies
Measurement: genetic association by data aggregation from genome-wide association and other genetic association studies

Genes (62):
- ADAMTSL3 (ADAMTS like 3)
- ADCY9 (adenylate cyclase 9)
- AGBL4 (AGBL carboxypeptidase 4)
- ARAP1 (ArfGAP with RhoGAP domain, ankyrin repeat and PH domain 1)
- ATP2A1 (ATPase sarcoplasmic/endoplasmic reticulum Ca2+ transporting 1)
- ATXN10 (ataxin 10)
- ATXN2L (ataxin 2 like)
- BABAM2 (BRISC and BRCA1 A complex member 2)
- BLTP3A (bridge-like lipid transfer protein family member 3A)
- CADM2 (cell adhesion molecule 2)
- CCDC92 (coiled-coil domain containing 92)
- CEP120 (centrosomal protein 120)
- CYP17A1 (cytochrome P450 family 17 subfamily A member 1)
- DGKG (diacylglycerol kinase gamma)
- DNAH10 (dynein axonemal heavy chain 10)
- DNAJB4 (DnaJ heat shock protein family (Hsp40) member B4)
- ETV5 (ETS variant transcription factor 5)
- FAIM2 (Fas apoptotic inhibitory molecule 2)
- FAM178B (family with sequence similarity 178 member B)
- FHIT (fragile histidine triad diadenosine triphosphatase)
- FOXO3 (forkhead box O3)
- FTO (FTO alpha-ketoglutarate dependent dioxygenase)
- GBE1 (1,4-alpha-glucan branching enzyme 1)
- GDAP1 (ganglioside induced differentiation associated protein 1)
- GIPC2 (GIPC PDZ domain containing family member 2)
- GIPR (gastric inhibitory polypeptide receptor)
- GPR61 (G protein-coupled receptor 61)
- GRM1 (glutamate metabotropic receptor 1)
- H2BC7 (H2B clustered histone 7)
- HSD17B12 (hydroxysteroid 17-beta dehydrogenase 12)
- IL1RAPL1 (interleukin 1 receptor accessory protein like 1)
- IQCJ-SCHIP1 (IQCJ-SCHIP1 readthrough)
- IQCK (IQ motif containing K)
- KAT8 (lysine acetyltransferase 8)
- KCNE4 (potassium voltage-gated channel subfamily E regulatory subunit 4)
- LHX2 (LIM homeobox 2)
- LINGO2 (leucine rich repeat and Ig domain containing 2)
- MAP2K5 (mitogen-activated protein kinase kinase 5)
- NAV1 (neuron navigator 1)
- NRXN3 (neurexin 3)
- PDXDC1 (pyridoxal dependent decarboxylase domain containing 1)
- PPARG (peroxisome proliferator activated receptor gamma)
- PRKD1 (protein kinase D1)
- PTPRK (protein tyrosine phosphatase receptor type K)
- QPCTL (glutaminyl-peptide cyclotransferase like)
- RIBC2 (RIB43A domain with coiled-coils 2)
- RNF5 (ring finger protein 5)
- RSPO3 (R-spondin 3)
- SBK1 (SH3 domain binding kinase 1)
- SEC16B (SEC16 homolog B, endoplasmic reticulum export factor)
- SEMA3A (semaphorin 3A)
- SH2B1 (SH2B adaptor protein 1)
- SLC39A13 (solute carrier family 39 member 13)
- SV2C (synaptic vesicle glycoprotein 2C)
- SYT3 (synaptotagmin 3)
- TCF7L2 (transcription factor 7 like 2)
- TFAP2B (transcription factor AP-2 beta)
- TOMM40 (translocase of outer mitochondrial membrane 40)
- TRIM66 (tripartite motif containing 66)
- ZBTB38 (zinc finger and BTB domain containing 38)
- ZC3H4 (zinc finger CCCH-type containing 4)
- ZMAT4 (zinc finger matrin-type 4)
